Organism: Mus musculus
Source: TFLink, small- and large-scale evidence (part 3 of 3)

Targets, continued:
Ehf, Mid1, Gm17374, Celf3, Ebpl, Retreg2, Zfp407, Ccdc18, Ddx31, Taar6, Rnaseh1, Anapc15, Raet1e, Tpra1, Gpd2, Taf1a, Fxyd5, Ilf2, Chpf, Apobec3, Oxct2a, Stard13, Habp2, Zic4, Cyp4a31,
Txlng, Txndc17, Zfp710, Btbd2, Snap25, App, Wipi1, C1ql4, Rps6ka1, Vax2, Trp73, Ncstn, Mcm6, Gclm, Med13l, Zfp639, Tgm7, Or8b56, Larp4b, Lrp8, Kctd21, Ccdc160, Sec61a2, Cd5l, Brwd3,
Gchfr, Gm17455, Nfs1, Hectd4, P2rx1, Gsto1, Slc27a3, Nfatc4, Elane, Btaf1, Steap1, Ndrg3, Col4a1, Sf3b6, Cdc25b, Fam240a, Pkn3, Tex19.1, Sarm1, Rbms2, Hexb, Josd2, Inhca, Eif2ak3, Fastk,
Alkbh6, Folh1, Tppp, Arg1, Col6a1, Plcb4, Oas1b, Efcab5, Baalc, Zfp260, Pcdhga2, Dok2, Krt15, Ca11, Zfyve27, Gm21985, Zfp592, Vpreb1a, Pate1, Rnf214, Nras, Tmem243, Mafb, Mrrf, Pigz,
Rcc2, Kdelr1, Cypt2, Lep, Prickle4, Carns1, Polr3h, Ankrd37, Lig3, Brpf1, Ppfia2, Krtap5-3, Rrp1b, Tstd2, Ttll10, Ttc34, Exd1, Golim4, Wdfy2, Acap3, Tcl1, Spata13, Bcl3, Cdca5, Greb1,
Dennd4b, Cyp2c40, Lss, Dscam, Tmsb15b2, Lamtor2, Srrm3, Lemd1, Hmgcll1, Lrrc71, Atn1, Spice1, Ntrk1, Adpgk, Rab11fip3, Ldaf1, Pramel12, Caprin2, L3mbtl3, Zfp36, Tnfrsf19, Cnep1r1, Apex2, Sbsn, Pop5,
Lpar3, Abcd4, Egfl7, Def6, Frem1, Ikbip, Ddx21, Cry2, Slc6a3, Acadm, Glyr1, Cyb5r2, Zng1, Cic, Gcc2, Pus3, Msmp, Cox5a, Arhgef16, Cul7, Dck, Prdm6, Id4, Rps23rg1, Pih1d2,
Tnk1, Skp2, Hebp2, Prorsd1, Ccdc191, Nxpe3, Zfp384, Lbhd1, Nf1, Hnrnpdl, Tbxa2r, Lipm, Sertad3, Rasa1, Ralgapb, Atg4c, Tnks2, Mrpl21, Tarm1, Ang, Pax8, Amd1, Ncbp2as2, Mgat5b, Arhgef18,
6430548M08Rik, Bud23, Hif1an, Aebp1, Anks6, Scfd1, Fhl4, Cstf2t, S100a14, Mbd3, Prn, Zfp280d, Ankmy2, Cblc, Mest, Ca14, Ms4a13, Cyp4f18, Wdr45b, Ms4a10, Mvk, Rab13, Prr18, Srek1ip1, Cacna2d4,
Ctdspl2, Tspan32, Tgm2, Zmym4, Rgp1, Ctdspl, Frrs1l, Ctso, Dtx1, Gpx8, Loxl3, Golga4, Dclre1c, Gnas, Farsb, Poll, Rab43, Fhip2b, Nfxl1, Btc, Syngap1, Zhx2, Mep1a, Glt8d2, Cnot11,
Cldn22, Tfpt, Nrip2, Pcgf1, Tada2b, Card10, Smarcd3, Pex6, Zfp574, Cnn3, Epb42, Rnf44, Serpinb6c, Dux, Slitrk3, Zbtb7b, Wtap, Gnl2, Prepl, Rabggta, Urod, Trpv2, Peli1, Obscn, Hpf1,
Cln8, Cmtr2, Tenm3, Mgll, Rapgefl1, Gpr37, Dnajc6, Acss3, Slc7a10, Bpifa1, Tmed5, Gimap1, Btnl4, Morf4l1, Tspan33, Zc3h11a, Mtnd1, Spop, Surf4, Llgl1, Ncoa2, Hoxb7, Wdr41, Polh, Gm1123,
Atrn, Bivm, Grm6, Copa, Scg3, Or9k2, Clec16a, Gas1, Ptf1a, Robo2, Nbeal1, Phf23, Rnd1, Pde7b, Tc2n, Aldoc, Gtf2e2, Rhox2f, Tigd2, Kirrel2, Gramd4, Steap2, Tbc1d20, Atp2c1, Sypl2,
Ercc5, Spats1, Slc31a2, Evc2, Kcnk2, Nbl1, Slc9a9, Lipo3, Brs3, Copb2, Phf20, Fsip2l, Trp53bp2, Phex, Retnlg, Rgs10, Zfp759, Celf6, Mrpl33, Palld, Mtif2, Cebpzos, Id2, Gpr160, Pkn1,
Etv6, Pias2, Zfp846, Stxbp1, Mrps14, Mical3, Syt9, Eif2ak4, Msh2, Bbx, Ddi2, Zfp984, Itga4, Celf1, Sox6, Krit1, Capn10, Xpo5, Nphs1, Lrriq1, Pagr1a, Nudt3, Snip1, Phldb1, Yipf6,
Tsc22d1, Plekha3, Rbm24, Nol4l, Gp1ba, Ubr5, Il22ra1, Tifa, Snx24, Acsl6, LTO1, G3bp2, Fzd3, Rgs19, Ap1s1, Kcnq2, Asic5, Il9r, Cfap61, Plekha7, Garnl3, Terf2, Plekhb1, Slc25a51, Cfap126,
Chrna4, Wdr76, Chst11, Thap7, Tmem167b, Tmem255b, Pla2g12a, Fam222a, Dis3l, Wbp11, Rap1b, Pde12, Thumpd2, Ing1, Adprh, Chadl, Cd81, Dusp12, Gfus, Snrk, Ipo11, Zfp354b, Asap3, Dhodh, Rd3,
Heatr3, Whrn, Ccdc62, Timm8a2, Prss50, Gpx3, Cyp24a1, Ryr1, Dctn1, Piezo1, Cwc27, Cntnap4, Pygb, Fkbp14, Zc3h15, Plekhg5, Pcdh15, Dync2i1, Atp8a2, Etfa, Lgals3, Prima1, Syt17, Nfkbib, Tbc1d19,
Chd2, Pa2g4, Sh2b2, Tmem121b, Ccdc12, Jade2, Fer, Dzip3, Rhebl1, Jam2, Trnau1ap, Mtnd4l, Hivep2, Lrp2bp, Gemin6, Ggcx, Tnip1, Zfp677, A1bg, Cntln, Ptges2, Gata3, Pbx1, Sh2b1, Ube2r2,
Rpf1, P3h4, Cth, Lrrc2, Sez6, Myo1b, Panx3, Nob1, Ttc39c, Rbbp6, Col25a1, Coxfa4l3, Wdr38, Ankrd22, Zc3h6, Muc1, Bend7, Eln, Rtf1, Tspan5, Dpm3, Smok2a, Cars1, Zcchc7, Faah,
Atp6v1c2, Adamtsl4, Dhx33, Tln1, Mrps12, Cln5, Uxs1, Rhcg, Adat1, Abca14, Smchd1, Stab1, Axin1, Sbf1, Spmip7, Cd82, Elp1, Stard10, Gramd1a, Nop53, Gemin5, Kifbp, Appl2, Gss, Cyp11b1,
Rnft2, Fignl1, Tiprl, Ncan, Anapc4, Apobec1, Dnajc5g, Tbpl2, Ndufb6, Snrnp48, Dusp7, Sike1, Tph2, Smim11, Snrnp35, Rps13, Slmap, Cox18, Mettl26, 1700122O11Rik, Nxpe4, Cyld, Ccnl1, Ctbp2, Eno2,
Anapc11, Cox15, Col26a1, Elac2, Sgta, Prkaca, Hmbox1, Ccdc68, Acsm4, Drc11, Ctps2, Gak, Psat1, Ctnnal1, Rasgef1b, Rad54b, Ltk, Acaa1a, Triqk, Huwe1, Cfap58, Ormdl3, Zfhx4, Dlk1, Sass6,
Tubb4b, Morc2a, Rad50, Zfp185, Strc, Pigq, Mb21d2, Nuf2, Nqo2, Spx, Stradb, Mex3a, Irgc, Rps6kb1, Cd200r3, Optn, Niban3, Naa15, Hmox2, Zfp456, Rab31, Gprasp3, Ddx11, Qsox1, Ap5b1,
Caprin1, Rpl12, Ube2v1, Ap5s1, Lsr, Sys1, Cgrrf1, Dtd2, Msl3, Arid1a, Cnot8, Kif26b, Babam2, Sav1, Blcap, Calm3, Sh3bgrl, Snapc3, Cacna1i, Nelfb, Cpq, Ggt6, Pla2r1, Tm2d1, Ubxn2b,
Traj27, Ogt, Prkn, Ttc39a, Atp6v0a4, Zfp36l2, Ripply2, Fam107b, H2ac18, Esr2, Nr2e3, Mtx1, Usp42, Lats2, Gba1, Iqank1, Eed, Rims1, Zscan22, Hoga1, Plekhb2, Zfr2, Prss16, Boll, Tafa5,
Fdps, Casp3, Atp1a3, Acp7, Zfp532, Arfgef2, Nr2c2, 3110070M22Rik, Phf7, Zfp367, Sh3bp5l, Mapk4, Kctd6, Pltp, Top2a, Camk2b, Kif3c, Ndst3, Ears2, Gm13889, Mrpl20, Mylk3, Rictor, Ncor2, Zbbx,
Herc1, Celf5, Mettl8, Coasy, Marveld2, Phf20l1, Ocel1, Trip11, Hdac7, Tbc1d16, Prr5, Tpbg, Gm5464, Pygm, Rec114, Tunar, Tmtc1, Sdad1, Prdx4, Oaz2, Tusc2, Col6a6, Gm20431, Psmd1, Gtf3c1,
Samd10, Rexo5, Mrm2, Abcb4, Vim, Krt75, Mak, Mmp9, Krtap31-1, Taf1, Septin8, Dctpp1, Rbm4, Nr4a1, Pigv, Ccdc92b, Sybu, Npl, Elovl1, Ski, Mtif3, Lysmd4, Fyttd1, Asic2, Psg18,
Dus2, Sgca, Kif17, Psmd5, Zfp40, Htra3, Dusp13, Wac, Dip2a, Tha1, Efemp2, Ankrd61, Podxl2, Rbm43, Hdhd2, Zmynd10, Mrpl42, Nt5e, Mia3, Fbxl17, Cep104, Aldh1l2, Smim31, Ppp1r14a, Qprt,
Wdr17, Cyp20a1, Spag16, Sil1, Naaladl2, Hs3st6, Agpat1, Ftsj1, Vgll1, Xylt2, Tspan15, Podn, Ripply1, Or4b1b, Specc1l, Eeig2, Itprid2, Rnf220, Rab15, Ube2q1, Pspc1, Slx4, Eif2s3x, Rnf170, Mal2,
BC049762, Hnrnpr, Dym, Gle1, Dpp9, Retreg3, Slc35a4, Upb1, Sec61a1, Ammecr1, Lgals3bp, Tuba4a, Dchs1, Slc13a5, Glis3, Carf, Pik3c2g, Fgfr4, Etl4, Duxf4, Aanat, Thoc6, Khk, Atp11a, Ncaph2,
Lrig2, Slco2b1, Cald1, Ryk, Ado, Serhl, Hsd17b4, Gm5447, Tnfsf12, Emc9, Ppm1m, Tcerg1l, Sult2b1, Pick1, Spata31f3, Endog, Trim62, Pno1, Usp1, Gpbp1l1, Cetn1, Smad5, Ift140, Nup153, St6galnac6,
Guca2a, Atp6v1c1, Ptpn20, Gsg1l2, Fbxl19, Wfdc9, Fryl, Pilrb2, Myod1, Ppdpf, Gm14401, Uchl5, Gm37389, Enah, Xrcc2, Trpm8, D8Ertd738e, Adgrf1, Ankrd34a, Fitm1, Glcci1, Plk3, Filip1, Lrp6, Capn2,
Sgpl1, Rab23, Npm1, Cux2, Per2, Lrrfip2, Nipsnap3a, Prdm5, Zim1, Oas1a, Cyp2d10, Ralgds, Ybx2, Prrg3, Ube2a, Sft2d2, Fto, 3110082J24Rik, H1f7, Vwa5a, Pramel1, Rasal3, Eef1akmt4, Acadvl, Maskbp3,
Eef1d, Sugct, Hoxd3, Aebp2, Pde2a, Bhlhe23, Slc35e2, Foxk1, Itga1, Vtn, Acsm2, Bhmt, Foxl2, Dbr1, Ice2, Sack1e, Srf, Raph1, Ackr4, Irf1, Marchf10, Trp53rka, Prpf40b, Zan, Trim15,
Snx25, Pced1a, Ascl2, Gm2042, Dnah7c, Bcl9, Zfp426, Cadps2, Slc38a8, Smim19, Map2k2, Gm10306, Ikzf2, Pagr1b, F930017D23Rik, Fam110b, Pcsk9, Psmc4, Id3, Foxm1, Tex54, Trub1, Chrnb3, Pm20d2, Rgl1,
Slf1, Zfp879, Trim47, Itga8, Krtap3-1, Slc9a4, Aptx, Cygb, Fbxo25, Dlg3, Dlg5, Carm1, Cntrob, Fcgr2b, Kdm5a, Tmem151a, Tmem184b, Desi1, Sh2d3c, Adam19, Wdsub1, Rad54l2, Impdh1, Arhgef10l, Trpm7,
Stpg4, Matn3, Zfp746, Gm12830, Cthrc1, Slc25a29, Abhd10, AA474408, Pafah1b2, Vps9d1, Or6d12, Chmp6, Ccdc116, Pdha2, Apoa4, Rapgef2, Bbs9, Ca12, Tvp23b, Sdf2l1, Dync1li1, Flna, Nsun2, Unc45b, Bace1,
Dmxl2, Gsx1, Atm, Mocs1, Anks1b, Utp25, Fgf2, Dus1l, Mtg2, Cluh, Stab2, Cyp11b2, Spef1, Cenpc1, Taf5l, Snx9, Aldh16a1, Nr5a2, Akap7, Zmym5, Stk4, Xrcc5, Nup85, Ppfia1, Abraxas2,
Dennd2b, Sdk2, Ceacam15, Zcchc8, Galns, Krt80, Ptpn11, Rilp, Ly6e, Gnb2, Furin, Gm10718, Kcnn3, Chrm2, Sqor, Ciz1, Miga1, Elmo2, Fn1, Ass1, Trf, Dok1, Tbr1, Cpne8, Mink1,
Kdf1, Jdp2, Dcstamp, Mrpl35, Myo10, Hpca, Ikbkg, Atg101, Slc9a1, Pgam1, Ttc22, Prkacb, Banp, Strn, Saraf, Smarce1, Slco5a1, Esrp2, Kalrn, Polr2a, Sema4c, Serpinb9d, Atp13a4, Ces2e, Pram1,
Gata3un, Hsf1, Nprl3, Foxq1, Xpo6, Cd164l2, Erich1, Cdiptos, Ppt1, Taf15, Tlcd3b, Calm1, Vps26b, Nrap, Nr2f6, Ly6g6d, Psd3, Rhod, Dixdc1, Rab11fip5, Immp2l, Agbl3, Stam, Unk, Zmynd19,
Taf10, Birc7, Snx1, Fam32a, Cntnap2, Rabgap1, Rassf1, Trappc4, Ptp4a2, Gcnt1, Fancb, Zfand5, Nr4a2, Cdkn2a, Tafa4, Pclaf, Tagln2, Pdgfrb, Zfp982, Bank1, Gpi1, Dll1, Jup, Henmt1, Hmgxb4,
Afdn, Dbn1, Akr1cl, Akirin2, Oog4, Klhl15, Ankhd1, Lrfn2, Ano4, Ube2n, Gcsam, Acat2, Zkscan17, Cdkl2, Tspan1, Med1, Zcwpw1, Lfng, Proser3, Zfp2, Uqcc6, Fam222b, Pold2, Il17c, Nrxn1,
Wasf2, Arfgap1, Cbll1, Kirrel3, Map3k6, Or2a5, Sh3d19, Haus3, Sgip1, Ccdc40, Spdye4a, Mycbp, Nudt2, Zfp113, Ercc1, Zfp37, Ezh1, Kxd1, Eno3, Fam186a, Cdh13, Cfap299, Rc3h1, Hexim2, Irag1,
Mak16, Upf3a, Acot10, Nfx1, Polr3a, Adgra1, Plch2, Pigk, Dennd2d, Ikzf3, Bicc1, St6galnac3, Srrt, Adam22, Agrp, Cerkl, Foxred1, Vps33b, Vta1, Pla2g15, Gtf3c4, Klk1b26, Myo1h, Gsto2, Ublcp1,
Gpatch2l, Lgi1, Armc3, Bahcc1, Mmp17, Zfp963, Slc36a1, Abo, 4930556J24Rik, Tlr2, Fbxw9, Utp3, Prkar2b, Uba7, Abcc2, Ctdnep1, Dusp1, Tekt3, Clnk, Myo1f, Rai1, Gpr83, Hoxa9, Plekha4, Amz2,
Lnpk, Cul4a, Kifc5b, Dock6, Epg5, Ing2, Mmd2, Mmut, Panx2, Arid4a, Dgke, Fbh1, Celf4, Mycl, Phb2, Gabrq, Inpp5f, Actg2, Mtnd3, Zfp516, Tmem109, Nop9, Cdc16, Arnt, Gstp2,
Kif5c, Fgfr1, Ttc9b, Plod3, Galt, Hint2, Mgat1, Padi4, Myo5b, Cd74, Ccdc121rt2, Spart, Slc22a15, Ip6k1, Pde7a, Supt7l, Ube2fb, Mrpl45, Tsc22d2, Katnal2, Arhgef2, Phactr4, Grip2, Tasp1, Pwp1,
Sertad1, Osbpl1a, Traj9, Grk2, Gart, Scgb1b27, Maea, Pdxp, Polm, Faim, Stk35, Gemin4, Setd1a, Ccdc136, Ip6k2, Usp32, Tmem220, Poc1a, Pgbd5, Efcab6, Trp53tg5, Rbm18, Sf3a3, Scmh1, Araf,
Hcn3, Coq10b, Alg13, Fam20c, Inka1, Evi5, Spryd3, Ms4a7, Rdh11, Paf1, H2-D1, Clec4b1, Afg3l1, Hps5, Ppp2r5e, Pelp1, Prss36, Dxo, Eif2s2, Tm4sf20, Fam184a, Asb15, Map3k1, Gm8237, Arrb1,
Klhl20, Ccdc124, Adcy7, Dok6, Gm10837, Idua, Renbp, Tmem43, Dagla, Klhl12, Atrnl1, Mrpl12, Slc9b2, Srl, Plscr5, Cyp4f16, Mkrn2, Mgst2, Mapk7, Eif2b1, Gm10715, Slc10a7, Zfp518a, Nipal2, Cav2,
Atp5mc2, Ppp5c, Chchd4, Inpp5b, Hcn2, Tmem198b, Ccdc6, Enc1, Srebf1, Fgd4, Usp20, Smc6, Capn7, Hddc3, Dtnbp1, Txndc8, Dnajc9, Ctla4, Gm10800, Mtss2, Sowaha, Hmcn2, Fbxl12, Otop2, Cenpu,
Sema3c, Gnat2, Cd151, Plppr1, Caskin1, Txnrd2, Mxd3, Atp5f1c, Ppfia4, Dll4, Ube2m, Hat1, Dctn6, Tax1bp1, Spaca6, Dars2, Gpx4, Aff1, Chn1, Tmem116, Msl1, Lgi3, Cspg4b, Cwc25, Rgs6,
Cachd1, Relch, Dnajc13, Ighv1-12, Dmac2l, Smad2, Slc25a40, Pabpc4l, Mthfd2l, Gm20422, Prlr, Upp2, Twist1, Poglut2, Recql4, Napg, Rbm33, Hba-x, Egr1, Zfp763, H2-M10.3, Zbtb25, Mgarp, Spcs3, Slc16a11,
Gm2174, Amdhd1, Slc47a2, Acss2, Ago1, Phka2, Gpcpd1, Rabgef1, Fezf1, Zfp750, Ubr4, Ankrd12, Fam133b, Esrrb, Srm, P2rx7, Abhd11, Cd70, Aqp12, Sec14l2, Upk2, Bbs12, Slc38a3, Plbd1, 1700069L16Rik,
Zc3h18, Ccdc186, Keap1, Eya1, Rps10, Tsku, Tnfsf10, Apba1, Pxt1, Fam117a, Arhgap21, Unkl, Nrde2, Fancl, Actn1, Spire1, Plin4, Spata21, Depdc1b, Lrwd1, Atf3, Prss32, Loxl1, Gm20449, Nnat,
Rnf111, Arrdc3, Crybg1, Rnase13, Pcmtd2, Acta1, Ccdc57, Tmem53, Gdi2, Sun1, Airim, Sntg1, Cog8, Itgb3bp, Slco1a6, Zfp512, B3galt1, Zbtb8b, Tmem205, Tmem101, Tmem132a, Stag1, Tsga8, Pabpc1l, Gstp1,
Ankrd50, Tut4, Ethe1, Slc14a1, Spata20, Trappc12, Prkar1a, Rpusd4, Scap, Gm4707, Gm28044, Esrp1, Ms4a4d, Ptprn, Dclre1b, Cmc1, Mical2, Supt6, Uqcrh, Lin52, Unc119b, Prkg2, Csrp3, Hbb-bs, Ccm2,
Zfp768, Sltm, Adh1, Ighg2c, Nsmf, Wdr3, Naa20, Rabl2, Amz1, Dad1, Bhmt2, Eml3, H1f4, Ipo8, Lmtk2, Smo, Naf1, Rhbdl2, Galk1, Pms2, Ccdc87, Gm21992, Tmod4, Sppl2a, Ptges,
Angpt2, Gtf3c2, Xpo4, Cuedc2, Mmp25, Nkiras2, Tmt1a, Tada2a, Efcab14, Saxo4, Tmem165, Fam149a, Sptb, Cryaa, Sptbn2, Scel, Commd1b, Rnaset2a, Mief1, Ccdc162, Ptpn21, Mib1, Slc25a28, Fdxacb1, Tmem44,
Cxcl2, Fam13b, Polr1e, Cfap184, Rad51b, Ddx54, Gm128, S100a10, Cog7, Irx4, Foxi3, Gramd2a, Gca, Tprkb, Ascl4, Clrn1, Ttll4, Inpp5a, Ypel3, Mrps18b, Zfp329, Cdc123, Las1l, Ptrh1, Uchl4,
Luc7l, Spdye4b, Emg1, Cebpa, Lasp1, Slfn9, Inafm2, Dnajc24, Cdc42ep4, Dock9, Spaca7, Tmem79, Ccnt1, Dnajc8, Wdr62, Gigyf2, Hdhd3, Npc1l1, Atp5pf, Exoc1l, Zfp821, Lzts3, Tbc1d21, Rexo4, Aldh3b1,
Tbc1d9b, Cldn18, Ccndbp1, Snorc, Lsm7, Ankrd10, Ces2g, Fbf1, Atg12, Ttc7, Ifitm7, Trim7, Sh2d6, Uqcrfs1, Pcgf3, Zfp989, Lcorl, Npepl1, Tox, Zfp322a, Anapc1, Sned1, Usp2, Zbtb20, Adrb3,
Dhx35, Mideas, Hnrnpl, Epb41l4b, Zfp513, Wdr73, Teddm2, Vipr1, Zfpl1, Dhfr, Itgb4, Cd244a, Cnih4, Slc6a12, Heatr5b, Ppp2r1a, Gm17324, Klhl41, Prkcb, Nynrin, Lmo2, Scg5, Ogfr, Coq7, Ugt1a10,
Cfap52, Golgb1, Jmjd1c, N4bp2, Cyhr1, Nr1h2, Slc43a2, Prss28, Rbl1, Nlrp3, Rtkn2, H1f3, Adam32, Pm20d1, Dapk1, Helq, Nsg2, Pafah2, Gas6, Tedc2, Slc37a1, Rnf43, Cacng1, Fut2b, Sh3bgrl2,
Il12a, Vma22, Hbp1, Irf6, Zc3h13, Rnf20, 5730596B20Rik, Cttn, Ppp1cb, Ccna1, Pde8b, Dhx58, Psmd4, Serpinb5, Prm3, Nkx1-1, Ctss, Ctxn1, P2rx6, Actr3, Lrsam1, Prss27, Rnf32, Cnnm4, Slc25a54,
Kcnab2, Slc25a47, Ovol1, Klhl25, Fau, Klhl42, Cadm2, Ctla2b, Miga2, Trappc6a, Zfp936, Med8, Zbtb6, Slc75a1, Thbs3, Colq, Csf2rb2, Dolpp1, Abr, Gstm1, Pheta2, Ldhb, Faf1, Nub1, Tnk2,
Meltf, R3hdml, Krt26, Cdk8, Jakmip1, Cela3b, Trabd, Gm11733, Commd6, Garem2, Mageb16, Prpf38a, Chic2, Fh1, Or9a2, Stt3b, Hnrnpab, Tmed7, Lonp2, Hycc1, Vps36, Secisbp2, Pstpip2, Gng7, Zp3,
Taf1d, Enpp4, Hs3st5, Daxx, Tsx, Fam81a, Riok3, Commd7, Clps, Ankra2, B230217C12Rik, Amer3, Swap70, Lancl2, Niban1, Zfp429, Grid2ip, Ugt2b34, Tbc1d10a, Hsd17b2, Cd2, Taf7, Sh3gl2, Itpkc, Pmvk,
Brpf3, 1700025C18Rik, Cypt4, Cbx6, Pax2, Sik1, Tbc1d24, Cpsf4l, Ca4, Foxa2, Arfgef1, Or10a3n, Aifm2, Hpn, Ctsll3, Pelo, Lypd1, Hmox1, Dnase2a, Syt7, Relt, Lrch4, Trim39, Tmem210, Pcnp,
Ppp6r1, Cyp26b1, Rnf141, Plin2, Pear1, Mark2, Shank3, Dpp3, Mbd4, Mtbp, Csnk1a1, Tob2, Synj2, Cimap1d, Smarca4, Smox, Sack1b, Zfp825, Pkig, Gata4, Aifm3, Cd40, Mlh3, Sri, Mustn1,
Fam3a, Slc47a1, Gfpt2, Afap1l1, Lnpep, Palb2, Rpl6, Adrm1, Ceacam16, Ik, Commd9, Stfa2l1, Hsd17b1, Mtco2, Cnih3, Prdm11, Slc25a42, Gm11168, Tmem263, Erap1, Mcoln1, Rab30, Fzd2, Ppp1r37, Pcca,
Srpra, Zfp957, Smad4, Stk38, Bicd1, Pfkfb3, Pold4, Braf, Vps45, Qtrt1, Rhobtb1, Ppp1r12c, Scpppq1, Phtf1, Lima1, Srpk1, Nbea, Dnase1l3, Nosip, Traj52, Slc14a2, Rpl7, Casp2, Jpt2, Cdc73,
Aldh3a2, Pld6, Tspoap1, Filip1l, St6galnac2, Mul1, Primpol, Fth1, Slc7a8, Insl6, Psph, Pfas, Rmnd5a, Tbp, Rer1, Rpl35, Matr3, Fundc1, Dip2c, Cers2, Adamtsl3, Acad9, Ddx23, Slc9a8, Slc38a1,
Camk2d, Dcaf8, Zc2hc1a, S100a6, Pusl1, Sp1, Taf13, Map9, Tmem202, Wnk1, Glis2, Cd300lf, Tubb5, Rrm2, Gfra2, Crisp2, Tnp1, Atp2a3, Tgfbr1, Ect2l, Lnx2, Snrpa, Tro, Kiaa0100, Bmpr1a,
L1cam, Brme1, Pabpc4, Olfml2a, Slc66a3, Ptpre, Cacna2d2, Wdfy3, Fastkd3, Rims4, Srsf9, Tmem164, Ifnar2, Ganab, Tex15, G3bp1, Usp24, Lyrm1, Trappc11, Parvb, Apbb3, Skic3, Meig1, Slc45a4, Gtf2h3,
Lrrd1, Myom2, Cage1, Zfp523, Synpo2, Eif3e, Ap4m1, Adora1, Scube3, Ect2, Dnmt3l, Snu13, Dpy19l3, Set, Cep72, Elf2, Krt14, Acta2, Arhgap40, Rb1cc1, Xrcc1, Hltf, Ppil4, Cenpq, Cmc2,
Fam91a1, Pak1, Asns, Dnajc1, Plekhj1, Sfswap, Fxr2, Tma16, Bcl6, Cops7b, Csf3r, Rpp38, Cct3, Grm7, Llgl2, Mov10, Chn2, Vangl1, Dhx32, Tmem80, Gm773, Phf10, Nsun6, Itpk1, Ndufaf3,
Rln1, Soat1, Ppp1r3c, Flt1, Plec, Sulf2, Exosc8, Vti1a, Cplane2, Mybbp1a, Marchf8, Dap3, Fndc4, Atf6, Ciao1, Chpt1, Zfp507, Tab1, Pgam2, Cspg5, Uba3, Rhob, Coxfa4, Kif1a, Bola3,
Creld1, Drap1, Card14, Maf1, Bcs1l, Rasl11a, Ttf1, Ccdc121rt3, Cdh23, Agtpbp1, Nt5c, Dele1, Tmem63c, Uap1, Nat8f4, Eefsec, Golt1b, Map4, Rab29, Abhd4, B9d1, Smco2, Tmem175, Dnttip1, Net1,
Armc6, Slc22a5, Dpcd, Fsd1l, Sumo3, Arrb2, Thap4, Adamts17, Rab22a, Fbxw11, Mtarc2, Slc39a14, Szt2, Ttll13, A4galt, Plagl2, Slc5a6, Grem1, Klf3, Pdlim7, Cemip, Fam53a, Plch1, Eipr1, Sppl2b,
AU041133, Ankrd1, Lpin3, Mtch1, Arpc4, Zfp827, Becn1, Rsrc2, Thap1, Dnah9, Gfm1, Tapbp, Glp2r, Alg5, Olfml3, Rpgrip1l, Prr35, Ccdc24, Cd79b, Drc1, Msi1, Tyms, Slc24a2, Ccdc126, Smim20,
Pxn, Kcnab1, Dr1, Srsf6, Kiaa0895, Zfp536, Cers1, Mtln, Hspb9, Rmdn1, Tmem167, Lrig3, Cyp4b1, Relb, Slc46a3, Bnc2, Atp6v0a1, Cntn2, Postn, Gstk1, Miip, Tppp3, Gadd45g, Ssh3, Ccl6,
Pcdh1, Rcan1, Gtf2f1, Eya2, Gas2l2, Vdac1, Kif3a, Sgms1, Ctf2, Flywch1, Nfatc2ip, Rell2, Suox, Aox1, Ccdc148, Orai3, Fancg, Uchl1, Pla2g2e, Zfp524, Rplp0, Adgrl3, Taf6, Pcgf5, Syce3,
Dnai2, Pttg1ip2, Wnt10b, Scn7a, Nsfl1c, Cdk7, Lrrc27, Klf7, Dgcr6, Mt4, Nceh1, Lpar1, Fank1, Zfp280c, Ccl11, Ccdc13, Eya4, Calm2, Zfp771, Zkscan2, Chd9, Tmem242, Tusc1, Ppfia3, Cnga1,
Trap1, Marcks, Kat8, H2bc1, Trpc1, Map3k12, Actrt1, Vdr, Mpzl2, Mapre2, Ndufb5, Tnfrsf23, Poc5, Gm13199, Myb, Adipor2, Ppp2r1b, Mindy1, Zbtb41, Sult6b1, Ing5, Oaz3, Adarb1, Samd7, Orc2,
Kif15, Plek2, Tbc1d10b, Eif3j1, Esr1, Nrbp1, Commd1, E130114P18Rik, Plekhf1, Gal3st1, Wrap73, Man1a2, P4ha3, Dbndd1, Cdc37, Brwd1, Usb1, Rhbdd3, Fcer1a, Wdr6, Agbl2, Lurap1, Disp2, Abca8b, Ankrd13d,
Iftap, Mfap1a, Strada, Zfp764, Zfp748, Sncaip, Ddrgk1, Edc4, Haus5, Atp5mc3, Hivep3, Pex11a, Casz1, Dcun1d1, Zfp874b, Pdzk1, Cpne9, Bag1, Rnaseh2a, Rnf123, Lyrm4, Svip, Ptp4a3, Wdr31, Slc26a3,
Yap1, Spred1, Rpgr, Tuba8, Ube4b, Vps39, Syngr3, Arhgef40, Tssk3, Ube2e2, Syt1, Ube2f, Eaf2, Skor1, Hk1, Urb2, Shfl, Nabp2, Irf8, Nav3, Macroh2a1, Svs4, Tzmp1, Usp39, Gsdme,
Gbgt1, Slc35b1, Abcg8, Atp1b2, Eif4b, Hcfc1r1, Usp49, Carnmt1, Noazfp, Pnma1, Ccdc34, Gabrb3, Mmrn2, Slc31a1, Txlna, Pate2, Elf1, Sft2d1, Ap3d1, Ctdp1, Crebrf, Kctd20, Scart2, Inpp5e, D2hgdh,
Slc25a26, Dennd6b, Cib3, Agr3, Ptprc, Gnb3, Cdh1, Knstrn, Gramd1c, Kit, Mms19, Mcoln2, 4933427I04Rik, Ksr1, Ralgapa2, Sh3bp1, Leap2, 1110004F10Rik, Xrcc4, Mlip, Opn1sw, Inka2, Dbndd2, Gpr12, Itpa,
Slc39a8, Numb, Tshz2, Myh7b, Mfsd1, Lmo7, Wdr12, Pcdh11x, Ano5, Grb7, Usp51, Fgd2, Cbx8, Pank1, Aldh1l1, Cenpa, Gm43720, Slc9a3, Nudt16, Ube2j1, Napa, Myc, Tmx1, Myl6b, Tceal3,
Arhgef6, Ccdc190, A530084C06Rik, Pf4, Ube2i, Nfat5, Nat8, Nup214, Tent4b, Tet3, H2ac25, Slc35g2, Ferry3, Asphd1, Hdc, Skp1, St8sia5, Thra, Slc25a45, Zfp90, Tbx19, Gabra2, Pramel23, Ttn, Acox2,
Tnfsfm13, A930009A15Rik, Cltb, Cdc5l, Swt1, Zfp511, Lbhd2, Gstm6, Hunk, Cryga, Susd4, H1f10, Myh10, Cep192, Avil, Ssh1, Aars1, Slc22a8, Hpdl, Bloc1s6, Hax1, Lce3a, Synj1, Acyp1, Samd12,
Otogl, Il1r2, Dlgap1, Hivep1, Zfp872, Ensa, Sec23b, Chrne, Pcolce, Slc38a7, Esrra, Tmem74b, Ttll12, Stra6, Sec22a, Tbc1d2, Ccdc110, Tada1, Clic3, Adprhl1, Pitx3, Plgrkt, Ceacam19, Star, Reep1,
Arhgef1, B3gnt2, Ring1, Cracr2a, Rbfox2, Catip, Prss55, Mroh3, Ahdc1, Mfn1, Timm21, 1810062G17Rik, Cyb5b, Nebl, Metap1, Trp53bp1, Bag6, Appl1, Slc19a3, Fam135a, Sdr16c5, Cpeb3, Uqcrb, Ablim1, Vps72,
Cd46, Tns1, Ciita, Rplp2, Spp1, Cox6c, Rdh5, Galp, Jkamp, Ggh, Gm10447, Rusf1, Apbb2, Septin4, Runx2, Sfpq, Kat7, H2-Q4, Fxyd6, Ppp1r11, Nrm, Map4k2, Acly, Clic1, Dock3,
Hdlbp, Ubb, Ms4a19, Padi2, Or6b2, Zfp326, Inpp5d, Wapl, Tab2, Ptar1, Stac, Gm42715, Sptbn1, Mnt, Sec24d, Grp, Ptx3, Prdx2, Nln, Mtr, Eif3i, Crat, Ric1, H13, Dnase1,
Vwa3a, Angptl2, Trim6, Ptpn3, Ppcs, Cldn15, Dock8, Ftmt, Flot2, Fam53b, Mef2c, Slc22a6, Tbkbp1, Abhd17b, Rbm39, Alox8, Acaca, Thop1, Hsd17b14, Lsm2, Sncg, Zfp990, Taf3, Six3, Gm10401,
Zfp932, Lypla1, Cdc6, Fam161b, Pcdhga9, Kank1, Pgpep1l, Prpf19, Radil, Plk5, Cntnap5a, Usp11, Spag17, Ccr9, Chmp5, Ttyh1, Ms4a4c, Meox2, Aida, Cryba2, Taok2, Taco1, Cd28, Dnah14, Slc35a5,
Jade1, Mmel1, Ndufa2, Tacc3, Wdr49, Ube2w, Nle1, Azi2, Skap2, Myoz3, Plekhg4, Tmcc3, Celsr3, Kbtbd4, Wdr5b, Sap25, Dkk4, Tpm3, Tor3a, 2410002F23Rik, Ctsg, Aox3, Kmt2a, Nek2, Tsen15,
Polr3b, Ppm1b, Ctbs, Smim33, Cyp51, Rbpj, Prcd, Ing3, Zbtb12, Tmem131l, Traj15, Plcg1, Eps8l1, Fhdc1, Gabrg1, Slamf9, Igsf10, Dnm1, Tbcc, Siglec1, Tinagl1, Lypd5, Snx30, Flvcr1, Stat3,
Zfp229, Dnm2, Selenon, Zglp1, Dnaaf5, Ndufv3, Ntf3, Ints4, Trmt9b, Slc13a4, Naga, Nup58, Tpk1, Rcn3, Thg1l, Npc1, Thsd4, Zfp12, Grwd1, Steap4, Rusc2, Sema4g, Oxsm, Nexn, C2,
Dcp2, Cpb2, Glra1, Sorbs2, Stk3, Zfp1004, Ttll3, Ube3a, Tmem161b, Fcgbp, Serpinb6d, Cbfa2t2, Rbks, Blm, Trappc6b, Ephb1, Spmap2, Atg4d, Wdr95, Zbtb42, Tmprss4, Gm29427, Pdcd2l, Prrc2c, Adamts1,
Mms22l, Depdc1a, Zfp583, Rpl21, Gdf1, Cibar2, Sall4, Ryr2, Mrtfa, Jrkl, Slc16a3, Gpat4, Pomk, Git2, Psmd3, Wdfy1, Preb, Patz1, Dnah10, Arhgap12, Tmprss3, Reps1, Ttll5, Ttc8, Pacsin3,
Ccin, Abcg5, Ercc4, Rasd2, Agps, Osbpl3, Nphp1, Dapl1, Chst3, Nemp2, Rnd3, Setd2, Plxna2, Rabep1, Ccdc180, Ece2, Dbx2, Stx7, Dnai1, Plb1, Cd79a, Ap3b2, Csnk1e, Or13c7d, Zscan5b,
Cabyr, Ccdc47, Hrct1, Birc5, Rngtt, Entr1, 4933406P04Rik, Mef2a, Pam, Cpt1b, Tmem163, Bckdha, Lrrc7, Blmh, Dlc1, Traf1, Rock2, Clec1b, Efna1, Mef2d, Ido2, Hrh2, Epha4, Pdcd10, Slc1a2,
Vps16, Sucnr1, Mapk8ip3, Arhgef19, Slc1a5, Rhof, Sec62, Mios, Icam4, Gm28778, Arvcf, Vmac, Ext1, A230052G05Rik, Asap1, Galnt18, Mad1l1, Xrcc6, Krtap5-4, Mark1, Phf21b, Dctn5, Gba2, Dcps, Fam8a1,
Hlx, Ca9, Mospd2, Kcnj6, Piezo2, Xkr4, 4930447C04Rik, Nhlrc3, Exoc5, Zeb2, Zcchc4

Transcription factor: Dnmt3a (DNA methyltransferase 3A)
